bile duct adenoma
Xenopus laevis, Alliance of Genome Resources disease annotations

A biliary tract benign neoplasm that results in a small firm white nodule with multiple bile ducts that are located in a fibrous stroma.

Identifier: DOID:5381
Synonyms: Bile Duct Adenomas; cholangioadenoma; Cholangioma; Cholangiomas
Parent terms: is a adenoma; is a Bile Duct Neoplasms
Evidence codes: IEA electronic annotation

Associated genes (2):
- braf.L (B-Raf proto-oncogene, serine/threonine kinase L homeolog): implicated via orthology, IEA based on BRAF (Hsa)
- braf.S (B-Raf proto-oncogene, serine/threonine kinase S homeolog): implicated via orthology, IEA based on BRAF (Hsa)
